Phenotype: pleated septate junction
Species: Drosophila melanogaster
Database: FlyBase phenotype annotations (phenotypic class, or the anatomical structure affected)

Genes whose perturbation gives this phenotype (6):
- cora (coracle): cora<5> PMID:9843584; cora<5> PMID:11560899
- dlg1 (discs large 1): dlg1<14> PMID:12510194
- Gli (Gliotactin): Gli<AE2Δ45> PMID:12782681
- Nrx-IV (Neurexin IV): Nrx-IV<4025> PMID:8978610; Nrx-IV<46> PMID:8978610; Nrx-IV<4304> PMID:8978610
- pck (pickel): pck<VE896> PMID:14536062; pck<G0012> PMID:14536062
- vari (varicose): vari<MD109> PMID:18485238; vari<03953b> PMID:18485238
